GO0045909 positive regulation of vasodilation
Homo sapiens, miEAA, miRWalk GO mature

microRNAs (16):
hsa-miR-142-3p, hsa-miR-26b-5p, hsa-miR-125b-5p, hsa-miR-27b-3p, hsa-miR-148b-3p, hsa-miR-1-3p, hsa-miR-124-3p, hsa-miR-193b-3p, hsa-miR-17-5p, hsa-miR-335-5p, hsa-miR-16-5p, hsa-miR-155-5p, hsa-miR-196a-5p, hsa-miR-122-5p, hsa-miR-128-3p, hsa-miR-26a-5p
